Organism: Homo sapiens
Source: miEAA, GO Annotations indirect mature

microRNAs (45):
- hsa-miR-6825-5p
- hsa-miR-5693
- hsa-miR-4728-5p
- hsa-miR-6783-5p
- hsa-miR-4464
- hsa-miR-516a-3p
- hsa-miR-7162-5p
- hsa-miR-4729
- hsa-miR-192-5p
- hsa-miR-2115-5p
- hsa-miR-4274
- hsa-miR-4423-3p
- hsa-miR-4710
- hsa-miR-4748
- hsa-miR-4740-3p
- hsa-miR-496
- hsa-miR-149-3p
- hsa-miR-892c-5p
- hsa-miR-7160-3p
- hsa-miR-6824-5p
- hsa-miR-873-3p
- hsa-miR-6785-5p
- hsa-miR-20a-3p
- hsa-miR-329-5p
- hsa-miR-759
- hsa-miR-6883-5p
- hsa-miR-6804-5p
- hsa-miR-4519
- hsa-miR-3074-5p
- hsa-miR-331-3p
- hsa-miR-516b-3p
- hsa-miR-215-5p
- hsa-miR-506-5p
- hsa-miR-3616-3p
- hsa-miR-4722-3p
- hsa-miR-6747-3p
- hsa-miR-98-5p
- hsa-miR-6886-5p
- hsa-miR-3677-5p
- hsa-miR-26b-5p
- hsa-miR-6727-3p
- hsa-miR-1226-5p
- hsa-miR-4721
- hsa-miR-16-5p
- hsa-miR-3135a

microRNA set: pyruvate transmembrane transporter activity (GO:0050833)
